Transcription factor: MXD3 (MAX dimerization protein 3)
Species: Homo sapiens
Database: ChEA3 tissue library, osteoblast
Content: genes co-expressed with the factor in samples of this tissue

Co-expressed genes (300):
CDCA3, HMGB2, PBK, TROAP, APOBEC3B, NUF2, NEK2, CCHCR1, MAD2L2, CENPA, SPC24, PSRC1, BCL2L12, SGO1, PIMREG, MRGBP, CEP131, EMC3-AS1, NDC80, ARHGEF39, MAD2L1, H2AX, CENPH, CENPU, PHF19,
RHNO1, DMC1, CENPN, HMG20B, DEPDC1, SPATA33, TEDC1, CDK1, UBE2T, TYMS, EMC9, MIS18A, TRMU, MGME1, HMGB1, LIPE, TUBA3C, SAC3D1, GMNN, BUB3, KNSTRN, TNNT1, PPP2R3B, STMN1, SPC25,
DLGAP5, H2AZ1, ARL6IP6, PAX2, ESCO2, KIF15, CCNA2, CCNB2, KIF18B, RBM17, AURKA, PGP, C9orf40, KIF18A, SIVA1, RANBP1, ZWINT, SNX5, SKA3, CDKN3, NSMCE4A, OIP5, TONSL, RUMY1, CFAP119,
BORA, C1orf35, HES6, IFI44, CLMB, NKX2-5, UBE2S, FEN1, ABHD11, MZT2A, CCDC85B, PPIH, RUMY2, HAUS8, METTL26, RAD51AP1, PHKG2, TTK, MACROD1, MIF, ALYREF, MZT2B, H2AZ2, SNRPC, LRR1,
MND1, CDKN2C, HMGB3, PTTG1, CENPM, NUSAP1, NASP, IQCC, DBF4, TIMM17B, MRPS26, MRPL16, RPIA, AURKAIP1, LYAR, DUT, DEK, HNRNPM, ATP5F1D, NDUFB10, LRRC74BNL, CKS2, DTYMK, HMGN1, KCNJ11,
CEP55, PCLAF, CKS1B, MAGOH, CDCA5, CENPQ, CDC25C, HELLS, C1orf159, BUB1, DYNC2I2, SNRPA1, CENPK, STRA13, NDUFS7, NUDT1, RNF126, EID2B, EMC6, BIRC5, REX1BD, DNLZ, NT5C, RP11-417L14.1, XAGE1B,
MRPL23, RPL11, GFER, SKA2, SUMO2, ARL6IP4, THAP10, RFC4, LSM7, CENPW, LAS1L, CENPV, SMC4, BCL7C, SNRPD3, HMGN2, TRAIP, EEF1D, CDKN2D, ZNF738, ANKRD18B, DSN1, TEDC2, SNRPD1, HROB,
SACK1D, DEPDC1B, EXOSC3, CYP4F2, TMEM160, RPS15, LRRC45, POLR2I, RPS2, COQ2, MEA1, UQCC3, SLC25A10, GADD45GIP1, IFT25, TIMM10, ANAPC15, CYBA, RPA3, SBK3, TCOF1, IGDCC3, COQ4, GGH, HNRNPA3,
LSM6, POP7, HJURP, COMMD4, HAUS1, TUBA5P, ITGB3BP, PIN1, UBALD2, BCL6B, NCBP2AS2, RPL38, COX8A, SPA17, DNAJC9, CACYBP, ANP32E, COQ10A, MRPL55, PSME2, NOL12, CISD3, CDK2, ORC6, RPL39L,
CHCHD5, WDR62, ITGA2B, HPRT1, TMEM18, CDC20, TNNI3, RPL36A, GINS3, PRPF31, KIF22, SCNM1, VRK1, YBX1, CLPP, DNPH1, HINT2, THAP7, CCDC34, RNF166, PARPBP, RPP21, SLX9, MSLNL, NDUFB11,
FBXO43, ANKRD39, NSUN5, GAGE12E, ITFG2, ANAPC11, UBE2C, KANK3, SURF2, IFIT2, PAXX, TXNRD2, FAM216A, IK, ATP5IF1, DCXR, LSM3, HAT1, ECSCR, KISS1, COX6B1, TIPE1, ENDOG, BUB1B, PRELID1,
DOHH, NDUFA11, RPL30, MNS1, NEDD8, NEIL3, EME1, ZNF695, NDUFC2, RECQL4, BCCIP, S100A3, AURKB, CENPI, GPR19, CARD19, RPS9, NDUFS6, LIN9, ATP5MF, BANF1, RTF1, PAFAH1B3, ENKD1, RPS17
